CL 218872
Homo sapiens, DSigDB

Evidence: ChEMBL activity

Targets (2):
- CYP1A2 (cytochrome P450 family 1 subfamily A member 2): AC50 79.43 nM
- HSD17B10 (hydroxysteroid 17-beta dehydrogenase 10): Potency 19952.6 nM
